HIST1H3A
Homo sapiens, Enrichr library BioPlex 2017

Set type: proteins that physically interact with the named protein or belong to its complex
Resource: http://bioplex.hms.harvard.edu/

Genes (26):
- ASF1A (anti-silencing function 1A histone chaperone)
- ASF1B (anti-silencing function 1B histone chaperone)
- CBX5 (chromobox 5)
- CHAF1A (chromatin assembly factor 1 subunit A)
- CHAF1B (chromatin assembly factor 1 subunit B)
- DAXX (death domain associated protein)
- FBLIM1 (filamin binding LIM protein 1)
- H2AC11 (H2A clustered histone 11)
- H2AC21 (H2A clustered histone 21)
- H3-7 (H3.7 histone (putative))
- H3C7 (H3 clustered histone 7)
- H4C14 (H4 clustered histone 14)
- IPO4 (importin 4)
- MACROH2A1 (macroH2A.1 histone)
- MCM2 (minichromosome maintenance complex component 2)
- MCM4 (minichromosome maintenance complex component 4)
- MCM6 (minichromosome maintenance complex component 6)
- MCM7 (minichromosome maintenance complex component 7)
- MMS22L (MMS22 like, DNA repair protein)
- NASP (nuclear autoantigenic sperm protein)
- PARP2 (poly(ADP-ribose) polymerase 2)
- SSRP1 (structure specific recognition protein 1)
- SUPT16H (SPT16 homolog, facilitates chromatin remodeling subunit)
- TONSL (tonsoku like, DNA repair protein)
- UBR7 (ubiquitin protein ligase E3 component n-recognin 7)
- XPC (XPC complex subunit, DNA damage recognition and repair factor)
